Progressive Psychomotor Deterioration
Rattus norvegicus, Rat Genome Database disease ontology annotations

Identifier: DOID:9003208
Synonyms: Neurologic deterioration; Progressive mental deterioration; Progressive neurodegeneration; Worsening neurological symptoms
Parent terms: is a Nervous System Heredodegenerative Disorders; is a Cognitive Dysfunction
Evidence codes: ISO sequence orthology

Genes annotated directly (2):
- Gjc2 (gap junction protein, gamma 2): ISO from ClinVar PMID:15192806
- Notch3 (notch receptor 3): ISO from ClinVar PMID:32581362
